Organism: Homo sapiens
Source: Enrichr library ARCHS4 TFs Coexp
Set type: genes whose expression correlates most with the named gene across public RNA-seq samples
Resource: http://amp.pharm.mssm.edu/archs4

Genes (299):
AAMDC ABCC9 AC004813.1 AC006026.1 AC008686.1 AC073063.10 AC108925.1 AC111200.2 AC136616.1 AFMID AK6P1 AL354828.2 ALG14 ALMS1P1 ANKRD37 AP1M1 AP4S1 APCDD1 ARMC10 ARMC8P1 ATAD3C ATP5MJ BTBD6P1 BTBD7P1 BTBD9
C15orf40 C1orf54 C4orf36 CA5A CACNA1A CACNA1D CATSPERG CCDC167 CCDC181 CCDC27 CCNB3P1 CD47 CDHR4 CDO1 CENPK CH17-270A2.2 CHCHD3 CHST5 CICP27 CIMIP2A CMB9-22P13.1 CMC2 CNKSR3 COL4A6 COL9A1
COMMD4 COMMD6 COX6B1 CTD-2192J16.24 DAQB-143M3.10 DIPK2A DLX3 DMRTA2 DNAJB1 DNAJB4 DOCK7 DYNC2LI1 EBPL EFCAB11 ELOB EN2 FAM110D FAM221A FAM229B FAR2P3 FBXL18 FGF23 FGFR2 FOXA2 FRMPD1
FRMPD2B GBP1P1 GDF7 GDPGP1 GEMIN6 GLTP GON4L GOSR1 GTF2IRD2 GTSE1 H4C3 HEPACAM HERC2P5 HERC2P8 HES1 HEY1 HIGD1B HMGB1P39 HMGN2P4 HNRNPA1P45 HNRNPA1P54 HSPA1A HTR2C ID4 IFT22
IFT56 INSC IQUB ISCA2P1 KAT7 KB-1980E6.2 KCNH6 KCNJ15 KCNJ3 KCNJ8 KPNA5 LGI1 LIPC LMX1A LRAT LRFN2 LRRC37A LRRC69 MAFF MARVELD2 MGAT4C MGC2752 MLF1 MOV10L1 MPV17L
MRPL33 MRPS21 MT-ATP8 MTATP8P1 MTCO3P12 NBEAL1 NBPF25P NBPF9 NCALD NDUFA3 NDUFB3 NDUFC1 NDUFV3 NEDD9 NEUROD2 NKAP NME6 NPAS3 NPFFR1 NPM1P40 NSRP1 NTNG1 OLFM3 OPA3 OPHN1
OR7E125P ORC6 OTX2 OXA1L PCDHB1 PCDHB13 PET100 PEX26 PGBD4 PIPSL PLCE1 PLEKHA5 PLXDC1 PMPCAP1 PNOC PPARA PPIAL4G PRRG3 PSG2 PSPN PTPRO RAB12 RAD54L2 RASGRP3 RASSF9
RIPPLY3 ROMO1 RP1-228P16.1 RP11-10G12.2 RP11-1348G14.1 RP11-153I24.5 RP11-196G11.1 RP11-209M4.1 RP11-250H24.6 RP11-270M14.1 RP11-331G2.6 RP11-381E24.4 RP11-382J24.2 RP11-39C10.1 RP11-44M6.3 RP11-497H16.8 RP11-507K13.4 RP11-507M3.1 RP11-540D14.8 RP11-613H2.2 RP11-73B8.2 RP3-407E4.4 RP4-569D19.5 RP4-613B23.5 RP5-1000K24.2
RP5-874C20.8 RPL13A RPL21 RPL21P122 RPL23A RPL30 RPL31 RPL34 RPL35A RPL36 RPL37 RPL37A RPL41 RPL9 RPLP1 RPS14 RPS20 RPS27 RPS27L RPS28 RPS6KA5 RPS6KA6 RPSAP48 RSPO2 SBF2
SCAI SCLY SELENOK SEM1 SHE SHOX SINHCAFP3 SLC25A16 SLC35E3 SLC51A SLIT2 SLITRK4 SLITRK5 SMIM26 SOX2 SOX21 SOX9 SPACA6 SPC25 SPRYD4 SSH1 SULF1 SULT1C2 TATDN1 TENM4
TEX15 TIMM8B TLCD2 TMA7 TMEM132C TMEM192 TMEM258 TMSB4XP4 TPBG TPH1 TPTE2P3 TRIM60P14 TRIM72 TRPM3 TSLIG3C TUBAP2 UBL5 UBXN2A UQCR10 USP8 UTP4 VIT WNT9B XPNPEP3 XXBAC-BCX105D18.9
YIPF4 ZBTB12BP ZBTB20 ZBTB25 ZBTB8A ZBTB8B ZC2HC1A ZC3H8 ZNF225 ZNF26 ZNF283 ZNF320 ZNF397 ZNF431 ZNF503 ZNF506 ZNF556 ZNF726 ZNF774 ZNF788P ZNF793 ZNF8 ZPR1 ZSWIM1

Gene set: MSX1 human tf ARCHS4 coexpression
